# regulation of kidney size

Organism: Bos taurus
Source: Gene Ontology annotations
Aspect: biological process
Evidence codes: IEA electronic annotation

Any process that modulates the size of a kidney.

Genes annotated directly (1):
- LRRK2 (leucine rich repeat kinase 2): involved in, IEA

Further genes annotated to more specific terms (1):
- PAX2 (paired box 2)

Identifier: GO:0035564
Parent terms: is a regulation of anatomical structure size; part of kidney morphogenesis
Child terms with annotated genes: regulation of metanephros size (1)
